microRNA set: AZIN2
Species: Homo sapiens
Database: miEAA, NPInter mature

microRNAs (2):
hsa-miR-30d-3p, hsa-miR-151a-3p
